formylglycine-generating oxidase activity
Canis lupus familiaris, Gene Ontology annotations

Catalysis of the reaction: A [sulfatase]-L-cysteine + O2 + 2 a thiol = a [sulfatase]-3-oxo-L-alanine + hydrogen sulfide + a disulfide + H2O.

Identifier: GO:0120147
Parent terms: is a oxidoreductase activity, acting on a sulfur group of donors, oxygen as acceptor
Aspect: molecular function
Evidence codes: IBA biological aspect of ancestor; IEA electronic annotation

Genes annotated directly (1):
- SUMF1 (sulfatase modifying factor 1): enables, IEA; IBA
